GO term: polarity specification of anterior/posterior axis
Species: Sus scrofa
Database: Gene Ontology annotations
Description: Any process resulting in the establishment of polarity along the anterior/posterior axis.
Identifier: GO:0009949
Parent terms: is a specification of axis polarity; part of anterior/posterior axis specification
Aspect: biological process
Evidence codes: IEA electronic annotation

Genes annotated directly (1):
- SHH (sonic hedgehog signaling molecule): involved in, IEA
